# neuropeptide binding

Organism: Drosophila melanogaster
Source: Gene Ontology annotations
Aspect: molecular function
Evidence codes: IBA biological aspect of ancestor; IPI physical interaction

Interacting selectively and non-covalently and stoichiometrically with neuropeptides, peptides with direct synaptic effects (peptide neurotransmitters) or indirect modulatory effects on the nervous system (peptide neuromodulators).

Genes annotated directly (2):
- AstA-R1 (Allatostatin A receptor 1): enables, IBA
- NPFR (Neuropeptide F receptor): enables, IPI with NPF PMID:15626509

Identifier: GO:0042923
Parent terms: is a peptide binding
